Organism: Homo sapiens
Source: Rat Genome Database disease ontology annotations
Evidence codes: EXP inferred from experiment

Genes annotated directly (1):
- TRPV1 (transient receptor potential cation channel subfamily V member 1): EXP from CTD PMID:19566590

Disease: Heartburn
Substernal pain or burning sensation, usually associated with regurgitation of gastric juice into the esophagus.
Identifier: DOID:9003181
Synonyms: Pyroses; Pyrosis
Parent terms: is a Digestive Signs and Symptoms
